Organism: Mus musculus
Source: Mouse Genome Informatics, Mammalian Phenotype annotations of single-gene genotypes

Genes whose perturbation gives this phenotype (6):
- Col19a1 (collagen, type XIX, alpha 1): Col19a1<tm1Rmz>/Col19a1<tm1Rmz> PMID:15302855
- Gli2 (GLI-Kruppel family member GLI2): Gli2<tm1Alj>/Gli2<tm1Alj> PMID:9731531
- Irf6 (interferon regulatory factor 6): Irf6<tm1Mjd>/Irf6<tm1Mjd> PMID:17041603
- lec (laryngotracheo esophageal cleft): lec/lec PMID:7336364
- Nog (noggin): Nog<tm1Amc>/Nog<tm1Amc> PMID:17260385
- Trp63 (transformation related protein 63): Trp63<tm1Fmc>/Trp63<tm1Fmc> PMID:15189821

Phenotype: abnormal esophagus development
aberrant formation of the part of the digestive canal through which food passes from the pharynx to the stomach
Identifier: MP:0003160
Synonyms: abnormal esophageal development; abnormal oesophageal development; abnormal oesophagus development
Parent terms: is a abnormal esophagus morphology; is a abnormal digestive system development
